skeletal muscle cell line
Homo sapiens, Harmonizome dataset TISSUES Text-mining Tissue Protein Expression Evidence Scores

Set type: tissue
Association: protein-tissue associations from automated text-mining of biomedical literature
Measurement: association by text-mining

Genes (193):
INS, MYOG, IRS1, AKT1, MYOD1, INSR, SLC2A1, PAMR1, PPP1R3A, IGF1, GBP6, IRS2, STK11, JSRP1, MYF5, FBXO32, RAMP2, FHL3, FGF1, CASQ1, CASQ2, HNRNPH2, RAMP3, GRB2, UCP2,
PTPA, CACNA1S, HK2, SGCG, TRDN, UCP3, RAMP1, SLC38A2, FGFR1, ATIC, MARCHF8, ADIPOR1, SKI, HEBP2, CHRND, HIRA, FOXK1, ARPP19, QDPR, DGKE, FHOD1, MCAT, PDPK1, CIAPIN1, PPARG,
PHIP, MTOR, HNRNPH1, SRF, GLUL, CAMKK2, FGFR2, IDI1, PPP6C, REST, PPP5C, SGCA, KCNN3, PPP3CC, ACTB, IGF1R, PPP2CB, MBOAT2, ADM, MYEF2, ATP2A1, PPEF1, SRSF5, PPP1CB, TEAD4,
SPON2, PPP3CB, ADRB1, SETD7, NISCH, SGCB, CALCA, MYRF, IAPP, MAGEE1, PPP1CC, DMD, RYR1, PPP3CA, PTPN3, HK1, MB, FGF8, RXRG, DNPH1, PPP4C, CDK20, PPP1CA, TNF, TNNT2,
TBC1D1, GDF7, STXBP3, PEA15, CALCRL, PPP2CA, ACTG1, MYF6, GANAB, IGF2, TGFB1, CHN2, FGF2, SLC22A5, HARS1, TSPAN8, STX6, LPL, CALR, TMSB4X, ADAM19, TBC1D4, SELENOW, SLC2A4, TFAM,
TGFBR3, ELAVL4, PHLPP1, ADRB2, ADIPOR2, CHRNA1, DNAH8, ELAVL1, KCNAB1, NPY1R, MANF, MGAT4C, ERBB3, ADCY2, ZFP36, FHL1, SOCS3, HMGB3, NR4A3, PPARA, RPS6KB1, MYH2, FGF6, AP2B1, GYG1,
GRB10, FBLN2, GANC, SLC2A5, NIN, NEU3, SIRT1, ELAVL2, AKT2, GDF6, CCND3, NR3C1, NR1D1, PTPN2, S100A1, ADM2, GRAP2, PTPN1, THBS4, HMGCR, GATM, IGFBP5, OGN, ACTC1, CRYAB,
CTSS, JUN, TFRC, TTN, BACE1, HOXD13, SSTR4, ARSB, RBSN, FGFR3, DBT, DMPK, PSMC6, SAT1, PDE4A, AVP, RORA, CDK4
